# Hydatidiform Mole

Organism: Rattus norvegicus
Source: Rat Genome Database disease ontology annotations
Evidence codes: ISO sequence orthology

Trophoblastic hyperplasia associated with normal gestation, or molar pregnancy. It is characterized by the swelling of the CHORIONIC VILLI and elevated human CHORIONIC GONADOTROPIN. Hydatidiform moles or molar pregnancy may be categorized as complete or partial based on their gross morphology, histopathology, and karyotype.

Genes annotated directly (7):
- Mmp2 (matrix metallopeptidase 2): ISO PMID:16884384
- Pdgfrb (platelet derived growth factor receptor beta): ISO PMID:8504434
- Eftud2 (elongation factor Tu GTP binding domain containing 2): ISO PMID:32447180
- Khdc3 (KH domain containing 3, subcortical maternal complex member): ISO from CTD; ISO from ClinVar PMID:25741868
- Msh2 (mutS homolog 2): ISO PMID:15338238
- Mlh1 (mutL homolog 1): ISO PMID:15338238
- Cga (glycoprotein hormones, alpha polypeptide): ISO PMID:2473429

Further genes annotated to more specific terms (2):
Mei1 Top6bl

Identifier: DOID:9005147
Synonyms: CHM; Complete Hydatidiform Mole; complete hydatidiform moles; Hydatid Mole; HYDM; Molar Pregnancy
Parent terms: is a gestational trophoblastic neoplasm
Child terms with annotated genes: Hydatidiform Mole, Recurrent, 3 (1); Hydatidiform Mole, Recurrent, 2 (1); Hydatidiform Mole, Recurrent, 4 (1); Hydatidiform Mole, Invasive (1)
